Organism: Homo sapiens
Source: Harmonizome dataset CCLE Cell Line Proteomics
Set type: cell line
Association: gene-cell line associations by differential expression of genes across cell lines
Measurement: protein expression by mass spectrometry

Genes (290):
MASTL, ABHD14B, MSTO1, SH3BGRL2, YIF1A, STK11, SUPT7L, CBFB, CHKB, TRAPPC6A, PLEKHF1, TIMM17A, STMN3, AP1S2, ELOC, CLCN2, TNFSF13B, ARHGAP12, PRDM2, DCD, MFSD1, SLC38A5, STXBP6, IFITM3, WDR59,
SCN11A, PCBP2, RPAIN, RAB11FIP2, ATP7B, TRAPPC14, PARD6B, GAA, F13A1, CAMK4, TSPYL1, ECI2, ANKRD49, CLDN7, USF2, ANKRD17, DMXL2, NBEA, DOCK11, ATF7IP, MAP3K4, POLR2I, CENPP, MTX3, MMGT1,
TPI1, GBF1, PGLS, IDH1, TXNDC17, HLA-B, STAG2, COPS4, ITIH2, DENND6A, CHEK2, SELENOK, THOC2, NAGLU, GMNN, MIPEP, PDE2A, LRTM3, ENOX1, SGPL1, KXD1, PPP2R1A, BOLA1, TUBA3C, RAMAC,
FLNB, M6PR, CDT1, NDUFB7, EHD4, NBN, PSMD13, TLE1, DDR2, ELOVL5, DYRK1A, MITF, SMPDL3B, CCAR1, LOXL2, KCMF1, LRP4, TSPAN9, MOB4, FARS2, ARNT, AKR1D1, MTDH, WIPI2, KIDINS220,
COA7, TAF12, RNF2, TOR1AIP2, MBTPS2, UBE2D2, NSMCE2, SLIT1, ZFYVE21, METTL8, TMEM214, AHSG, MARCHF7, FAM50B, UBQLN3, PDE4D, OGA, RPL27A, SSBP4, BLOC1S2, SDCCAG8, GPN3, SH3RF1, CYBRD1, DGKE,
DMD, CFAP97, TFRC, SLC25A16, CORO7, FTL, TOM1, UBTF, MED7, PSMC2, KATNB1, CPT2, TLR3, CTNNBL1, PITHD1, LXN, MTSS2, CUL7, INPP5B, PIK3CD, PTTG1, ADCY3, SLC2A6, RAB11FIP1, UBN2,
NME7, STEAP1, GMPPA, CALD1, DUSP11, CD74, DCTN6, PORCN, ADAM10, AIMP1, CTSS, RNF123, MARVELD3, CBX3, SDCBP2, LDHB, TMPPE, CCL13, SDSL, NFATC2IP, GHDC, NDUFA6, ST13, TANGO2, DBR1,
ITPK1, ZFR, HACD2, STRAP, PUS3, BCOR, LSM1, UQCRB, MED11, UGT1A10, ACYP1, PUM3, AP2A2, MFAP3, FAM241A, ZCCHC24, ATP2B1, PRDX2, PLP1, FLII, COX7A2, QPRT, RANBP9, ABCC1, NXT1,
PPP2R2A, HLA-E, SLC38A9, MYO9A, ALDH7A1, STAMBP, SIGMAR1, EIF2S2, TBC1D4, SHROOM1, RAB24, TRNT1, UBE2K, PSMG1, LCN2, YBX2, SCNM1, FGFBP1, CAPN15, EIF4G2, UGT8, CLN3, WRAP73, MAST2, TRIM11,
PLGRKT, CCDC14, ZNF121, TRIM21, GTPBP8, ZNF219, ANO6, WDR55, MANEAL, C14orf119, SETX, INTS5, TBC1D12, CHCHD6, EFNA1, AFTPH, COX5A, COPS3, CBX8, MORC3, UBE3B, ATP1A3, TTC39B, SASH1, NME2,
ZBTB38, BIRC6, ECE2, SIRAL1, CENPU, ECH1, CBX5, SPRY1, ATP8A1, CDC26, TCF3, AAGAB, SMPD1, PTPN23, EARS2, NLN, MRPS16, MESD, ADH5, COPG2, PLIN2, RUNDC1, RCOR1, GDE1, ZFYVE16,
PTPRM, SULT2B1, FAM50A, TRAPPC12, ABITRAM, TRRAP, GDAP2, CSN1S1, SAR1B, COX7A2L, IMMT, AKT3, UBA2, DAPK3, SULF2

Set: RT112_URINARY_TRACT
Bladder Urothelial Carcinoma cell line (Cancer Cell Line Encyclopedia)
Link: https://depmap.org/portal/cell_line/RT112_URINARY_TRACT
